# SW1417 LARGE INTESTINE

Organism: Homo sapiens
Source: Enrichr library Cancer Cell Line Encyclopedia
Set type: genes highly expressed in a cancer cell line relative to other lines
Resource: https://portals.broadinstitute.org/ccle/home

Genes (129):
- ADAMTS14 (ADAM metallopeptidase with thrombospondin type 1 motif 14)
- AOC1 (amine oxidase copper containing 1)
- APCDD1 (APC down-regulated 1)
- ASCL2 (achaete-scute family bHLH transcription factor 2)
- AXIN2 (axin 2)
- BATF2 (basic leucine zipper ATF-like transcription factor 2)
- BCL2L15 (BCL2 like 15)
- BRS3 (bombesin receptor subtype 3)
- C15orf62 (chromosome 15 open reading frame 62)
- C6orf15 (chromosome 6 open reading frame 15)
- CA3 (carbonic anhydrase 3)
- CAB39L (calcium binding protein 39 like)
- CADPS (calcium dependent secretion activator)
- CBLN1 (cerebellin 1 precursor)
- CCL24 (C-C motif chemokine ligand 24)
- CDX2 (caudal type homeobox 2)
- CHST4 (carbohydrate sulfotransferase 4)
- CLRN3 (clarin 3)
- CPLX2 (complexin 2)
- CST5 (cystatin D)
- CTNNA2 (catenin alpha 2)
- CYP4F2 (cytochrome P450 family 4 subfamily F member 2)
- CYP4F8 (cytochrome P450 family 4 subfamily F member 8)
- DCUN1D3 (defective in cullin neddylation 1 domain containing 3)
- DGCR5 (DiGeorge syndrome critical region gene 5)
- DKK4 (dickkopf Wnt signaling pathway inhibitor 4)
- DUSP18 (dual specificity phosphatase 18)
- EDAR (ectodysplasin A receptor)
- FASLG (Fas ligand)
- FGL2 (fibrinogen like 2)
- FPR3 (formyl peptide receptor 3)
- FRMPD1 (FERM and PDZ domain containing 1)
- FZD10 (frizzled class receptor 10)
- GABRA3 (gamma-aminobutyric acid type A receptor subunit alpha3)
- GAD1 (glutamate decarboxylase 1)
- GLIS3-AS1 (GLIS3 antisense RNA 1)
- GOLGA7B (golgin A7 family member B)
- GPR155 (G protein-coupled receptor 155)
- GRPR (gastrin releasing peptide receptor)
- GZMB (granzyme B)
- HOXA7 (homeobox A7)
- HOXB9 (homeobox B9)
- IGFL1 (IGF like family member 1)
- IL23A (interleukin 23 subunit alpha)
- KCNH8 (potassium voltage-gated channel subfamily H member 8)
- KDM7A (lysine demethylase 7A)
- KLK10 (kallikrein related peptidase 10)
- KLK6 (kallikrein related peptidase 6)
- KLK7 (kallikrein related peptidase 7)
- KRT20 (keratin 20)
- KRT23 (keratin 23)
- KRT36 (keratin 36)
- KRT40 (keratin 40)
- KRT74 (keratin 74)
- KRTAP1-1 (keratin associated protein 1-1)
- KRTAP3-1 (keratin associated protein 3-1)
- LARGE2 (LARGE xylosyl- and glucuronyltransferase 2)
- LGALS4 (galectin 4)
- LGR6 (leucine rich repeat containing G protein-coupled receptor 6)
- LINC-PINT (long independently transcribed non-coding RNA, p53 induced transcript)
- LOC100127888
- LOC100133311
- LOC100134229
- LOC100505490
- LOC100505782 (uncharacterized LOC100505782)
- LOC100505839
- LOC100506373
- LOC100506599
- LOC100507410
- LOC100652770
- LOC151162
- LOC404266
- LOC646168
- LOC93432
- LRRC75A (leucine rich repeat containing 75A)
- LRRTM1 (leucine rich repeat transmembrane neuronal 1)
- LSMEM1 (leucine rich single-pass membrane protein 1)
- LY6G6C (lymphocyte antigen 6 family member G6C)
- LY6G6D (lymphocyte antigen 6 family member G6D)
- MC3R (melanocortin 3 receptor)
- MGAT5 (alpha-1,6-mannosylglycoprotein 6-beta-N-acetylglucosaminyltransferase)
- MOGAT3 (monoacylglycerol O-acyltransferase 3)
- NDP (norrin cystine knot growth factor NDP)
- NGFR (nerve growth factor receptor)
- NKD1 (NKD inhibitor of Wnt signaling pathway 1)
- NKD2 (NKD inhibitor of Wnt signaling pathway 2)
- NOTUM (notum, palmitoleoyl-protein carboxylesterase)
- NT5DC4 (5'-nucleotidase domain containing 4)
- NTRK2 (neurotrophic receptor tyrosine kinase 2)
- NTSR1 (neurotensin receptor 1)
- OGFR (opioid growth factor receptor)
- PHACTR3 (phosphatase and actin regulator 3)
- PHGR1 (proline, histidine and glycine rich 1)
- PIWIL1 (piwi like RNA-mediated gene silencing 1)
- PIWIL4 (piwi like RNA-mediated gene silencing 4)
- PPBP (pro-platelet basic protein)
- PPP1R14D (protein phosphatase 1 regulatory inhibitor subunit 14D)
- PRAP1 (proline rich acidic protein 1)
- PRR9 (proline rich 9)
- PTCH1 (patched 1)
- PTGER2 (prostaglandin E receptor 2)
- PTPRZ1 (protein tyrosine phosphatase receptor type Z1)
- PWWP3B (PWWP domain containing 3B)
- REG3A (regenerating family member 3 alpha)
- RNF43 (ring finger protein 43)
- SCG3 (secretogranin III)
- SCN5A (sodium voltage-gated channel alpha subunit 5)
- SEMA3B (semaphorin 3B)
- SH3TC2 (SH3 domain and tetratricopeptide repeats 2)
- SHF (Src homology 2 domain containing F)
- SHH (sonic hedgehog signaling molecule)
- SLC2A1 (solute carrier family 2 member 1)
- SP5 (Sp5 transcription factor)
- SPNS2 (SPNS lysolipid transporter 2, sphingosine-1-phosphate)
- SPTBN5 (spectrin beta, non-erythrocytic 5)
- SUGCT (succinyl-CoA:glutarate-CoA transferase)
- SYT7 (synaptotagmin 7)
- TLDC2 (TBC/LysM-associated domain containing 2)
- TMEM198 (transmembrane protein 198)
- TMEM255B (transmembrane protein 255B)
- TREH (trehalase)
- TTPA (alpha tocopherol transfer protein)
- UNC13A (unc-13 homolog A)
- USH1C (USH1 protein network component harmonin)
- VGF (VGF nerve growth factor inducible)
- VIL1 (villin 1)
- VIP (vasoactive intestinal peptide)
- VSNL1 (visinin like 1)
- ZNF460 (zinc finger protein 460)
